Organism: Rattus norvegicus
Source: Rat Genome Database, Mammalian Phenotype annotations

Genes whose perturbation gives this phenotype (2):
- Kit (KIT proto-oncogene receptor tyrosine kinase): PMID:11112797
- Prkar1b (protein kinase cAMP-dependent type I regulatory subunit beta): PMID:33479380

Phenotype: reduced long-term potentiation
less than the normal persistent robust synaptic response induced by synchronous stimulation of pre- and postsynaptic cells
Identifier: MP:0001473
Synonyms: deficient long term potentiation; deficient LTP; reduced long term potentiation
Parent terms: is a abnormal long-term potentiation
